Organism: Canis lupus familiaris
Source: Gene Ontology annotations
Aspect: molecular function
Evidence codes: IBA biological aspect of ancestor; IEA electronic annotation

Genes annotated directly (5):
- HSD17B2: enables, IBA; IEA
- HSD17B6: enables, IEA
- HSD17B8: enables, IEA
- DHRS9: enables, IBA; IEA
- HSD17B10: enables, IEA

GO term: testosterone dehydrogenase (NAD+) activity
Catalysis of the reaction: testosterone + NAD+ = androst-4-ene-3,17-dione + NADH.
Identifier: GO:0047035
Synonyms: testosterone 17-beta-dehydrogenase (NAD+) activity; testosterone 17b-dehydrogenase activity
Parent terms: is a 17-beta-hydroxysteroid dehydrogenase (NAD+) activity
